GO term: neural crest cell fate commitment
Species: Xenopus tropicalis
Database: Gene Ontology annotations
Description: The process in which a cell becomes committed to become a neural crest cell.
Identifier: GO:0014034
Parent terms: is a stem cell fate commitment; part of neural crest formation; part of neural crest cell differentiation
Child terms with annotated genes: neural crest cell fate specification (4)
Aspect: biological process
Evidence codes: IEA electronic annotation; ISS sequence or structural similarity

Genes annotated directly (4):
- pax3 (paired box 3): acts upstream of or within, ISS; IEA
- zic3 (Zic family member 3): acts upstream of or within, ISS
- foxd3 (forkhead box D3): acts upstream of or within, ISS
- pax7 (paired box 7): acts upstream of or within, IEA

Further genes annotated to more specific terms (4):
- irx1 (iroquois homeobox 1)
- pbx1 (pre-B-cell leukemia homeobox 1)
- snai1 (snail family zinc finger 1)
- snai2 (snail family transcriptional repressor 2)
